Organism: Mus musculus
Source: miEAA, GO Annotations indirect mature

microRNAs (7):
mmu-miR-127-3p, mmu-miR-3097-3p, mmu-miR-329-3p, mmu-miR-362-3p, mmu-miR-669c-5p, mmu-miR-669o-5p, mmu-miR-717

microRNA set: acid-amino acid ligase activity (GO:0016881)
